# Hypoplastic left heart syndrome

Organism: Homo sapiens
Source: Orphanet rare diseases and associated genes

A rare, congenital, non-syndromic, heart malformation characterized by under development of the left-sided cardiac structures (including left ventricle, ascending aorta, aortic arch, and mitral and/or aortic valve) such that the left heart is unable to provide adequate systemic cardiac output.

Associated genes (2):
- GJA1 (gap junction protein alpha 1): major susceptibility factor, PMID:11470490 PMID:19683641 PMID:19298922
- NKX2-5 (NK2 homeobox 5): major susceptibility factor, PMID:12798584 PMID:14607454 PMID:20456451

Identifier: ORPHA:2248
Parent terms: is a Univentricular cardiopathy
